# complement component 9 deficiency

Organism: Mus musculus
Source: Alliance of Genome Resources disease annotations
Evidence codes: IEA electronic annotation

A complement deficiency that is characterized by recurrent bacterial infections, has material basis in mutation in the C9 gene.

Associated genes (1):
- C9 (complement component 9): implicated via orthology, IEA based on C9 (Hsa)

Identifier: DOID:0060303
Synonyms: C9D; C9 deficiency
Parent terms: is a complement deficiency
